# Dyskeratosis Congenita

Organism: Homo sapiens
Source: Harmonizome dataset DisGeNET Gene-Disease Associations
Set type: disease
Association: gene-disease associations curated from genetic association studies
Measurement: genetic association by data aggregation from genome-wide association and other genetic association studies

A skin disease characterized by cutaneous pigmentation, premature graying, dystrophy of the nails, leukoplakia of the oral mucosa, continuous lacrimation due to atresia of the lacrimal ducts, often thrombocytopenia, anemia, testicular atrophy in the male carriers and predisposition to cancer. (Human Disease Ontology, DOID_2729)

Genes (55):
- ACD (ACD shelterin complex subunit and telomerase recruitment factor)
- AK6 (adenylate kinase 6)
- AR (androgen receptor)
- ATR (ATR checkpoint kinase)
- BRIP1 (BRCA1 interacting DNA helicase 1)
- CBX3 (chromobox 3)
- CD34 (CD34 molecule)
- CSF2 (colony stimulating factor 2)
- CSF3 (colony stimulating factor 3)
- CTC1 (CST telomere replication complex component 1)
- DDX11 (DEAD/H-box helicase 11)
- DKC1 (dyskerin pseudouridine synthase 1)
- DNAJC21 (DnaJ heat shock protein family (Hsp40) member C21)
- EPO (erythropoietin)
- ETV6 (ETS variant transcription factor 6)
- GAR1 (GAR1 ribonucleoprotein)
- GH1 (growth hormone 1)
- GRHL2 (grainyhead like transcription factor 2)
- HBG2 (hemoglobin subunit gamma 2)
- HPSE2 (heparanase 2 (inactive))
- INPP4A (inositol polyphosphate-4-phosphatase type I A)
- KRT20 (keratin 20)
- MLIP (muscular LMNA interacting protein)
- MS4A1 (membrane spanning 4-domains A1)
- NAF1 (nuclear assembly factor 1 ribonucleoprotein)
- NHP2 (NHP2 ribonucleoprotein)
- NOP10 (NOP10 ribonucleoprotein)
- NPM1 (nucleophosmin 1)
- PARN (poly(A)-specific ribonuclease)
- PPP1R1A (protein phosphatase 1 regulatory inhibitor subunit 1A)
- PRDM8 (PR/SET domain 8)
- PUS7 (pseudouridine synthase 7)
- RBM8A (RNA binding motif protein 8A)
- RMND5B (required for meiotic nuclear division 5 homolog B)
- RNPC3 (RNA binding region (RNP1, RRM) containing 3)
- RPS19 (ribosomal protein S19)
- RTEL1 (regulator of telomere elongation helicase 1)
- RUNX1 (RUNX family transcription factor 1)
- SBDS (SBDS ribosome maturation factor)
- SHQ1 (SHQ1, H/ACA ribonucleoprotein assembly factor)
- ST14 (ST14 transmembrane serine protease matriptase)
- STN1 (STN1 subunit of CST complex)
- TBPL1 (TATA-box binding protein like 1)
- TECR (trans-2,3-enoyl-CoA reductase)
- TENT4B (terminal nucleotidyltransferase 4B)
- TERF1 (telomeric repeat binding factor 1)
- TERF2 (telomeric repeat binding factor 2)
- TERT (telomerase reverse transcriptase)
- TINF2 (TERF1 interacting nuclear factor 2)
- TP53 (tumor protein p53)
- TPH1 (tryptophan hydroxylase 1)
- TPP1 (tripeptidyl peptidase 1)
- TRUB1 (TruB pseudouridine synthase family member 1)
- USB1 (U6 snRNA biogenesis phosphodiesterase 1)
- WRAP53 (WD repeat containing antisense to TP53)

Link: https://www.disgenet.org/browser/0/1/0/C0265965
